microRNA set: chr18 19034822 19035310
Species: Sus scrofa
Database: miEAA, miRBase Cluster precursor

microRNAs (2):
ssc-mir-29a, ssc-mir-29b-1
